microvesicle
Canis lupus familiaris, Gene Ontology annotations

An extracellular vesicle released from the plasma membrane and ranging in size from about 100 nm to 1000 nm.

Identifier: GO:1990742
Synonyms: ectosome; extracellular microvesicle
Parent terms: is a extracellular vesicle
Aspect: cellular component
Evidence codes: IEA electronic annotation

Genes annotated directly (2):
- AP3B1 (adaptor related protein complex 3 subunit beta 1): is active in, IEA
- SLC30A3 (solute carrier family 30 member 3): is active in, IEA | located in, IEA
